Abnormality of vitamin metabolism (HP:0100508)
Homo sapiens, Enrichr library Human Phenotype Ontology

Set type: genes associated with a phenotype
Resource: http://www.human-phenotype-ontology.org/

Genes (22):
TJP2, MTR, MMACHC, MCEE, MMAB, HCFC1, CBLIF, ABCD4, TTPA, MMADHC, CUBN, AMN, BAAT, SUCLA2, MMAA, TTR, OCRL, EPHX1, MTRR, MMUT, GUCY2C, LMBRD1
